Organism: Homo sapiens
Source: Enrichr library HMDB Metabolites
Set type: enzymes and proteins linked to a metabolite
Resource: http://www.hmdb.ca/downloads

Genes (26):
- APLP1 (amyloid beta precursor like protein 1)
- APOB (apolipoprotein B)
- APOE (apolipoprotein E)
- APP (amyloid beta precursor protein)
- AZU1 (azurocidin 1)
- FGF1 (fibroblast growth factor 1)
- FGF2 (fibroblast growth factor 2)
- FGF3 (fibroblast growth factor 3)
- FGF4 (fibroblast growth factor 4)
- FGF5 (fibroblast growth factor 5)
- FGF6 (fibroblast growth factor 6)
- FGF7 (fibroblast growth factor 7)
- FGF8 (fibroblast growth factor 8)
- FGFBP1 (fibroblast growth factor binding protein 1)
- FGFR1 (fibroblast growth factor receptor 1)
- FN1 (fibronectin 1)
- HBEGF (heparin binding EGF like growth factor)
- HDGF (heparin binding growth factor)
- HPSE (heparanase)
- MDK (midkine)
- PTN (pleiotrophin)
- RPL22 (ribosomal protein L22)
- RPL29 (ribosomal protein L29)
- SERPINC1 (serpin family C member 1)
- SERPIND1 (serpin family D member 1)
- VEGFA (vascular endothelial growth factor A)

Set: C26H41NO34S4 (HMDB01394)
